Gene set: Periosteal Disorder
Species: Homo sapiens
Database: Harmonizome dataset DisGeNET Gene-Disease Associations
Link: https://www.disgenet.org/browser/0/1/0/C0151846
Set type: disease
Association: gene-disease associations curated from genetic association studies
Measurement: genetic association by data aggregation from genome-wide association and other genetic association studies

Genes (78):
- TIMP1 (TIMP metallopeptidase inhibitor 1)
- ESR2 (estrogen receptor 2)
- TNC (tenascin C)
- POSTN (periostin)
- SLPI (secretory leukocyte peptidase inhibitor)
- GUSB (glucuronidase beta)
- FGFR1 (fibroblast growth factor receptor 1)
- MMP14 (matrix metallopeptidase 14)
- TWNK (twinkle mtDNA helicase)
- DOCK7 (dedicator of cytokinesis 7)
- BGLAP (bone gamma-carboxyglutamate protein)
- S100A12 (S100 calcium binding protein A12)
- ALPP (alkaline phosphatase, placental)
- SOX9 (SRY-box transcription factor 9)
- TRPV2 (transient receptor potential cation channel subfamily V member 2)
- PTGS2 (prostaglandin-endoperoxide synthase 2)
- PRRX1 (paired related homeobox 1)
- PDLIM3 (PDZ and LIM domain 3)
- NGF (nerve growth factor)
- CTNNB1 (catenin beta 1)
- CCL27 (C-C motif chemokine ligand 27)
- THY1 (Thy-1 cell surface antigen)
- IL4 (interleukin 4)
- DECR1 (2,4-dienoyl-CoA reductase 1)
- MMP2 (matrix metallopeptidase 2)
- KAT2B (lysine acetyltransferase 2B)
- TIMP2 (TIMP metallopeptidase inhibitor 2)
- GLB1 (galactosidase beta 1)
- CHRM3 (cholinergic receptor muscarinic 3)
- ASRGL1 (asparaginase and isoaspartyl peptidase 1)
- CASP3 (caspase 3)
- TBX5 (T-box transcription factor 5)
- IL1A (interleukin 1 alpha)
- POLG (DNA polymerase gamma, catalytic subunit)
- LPO (lactoperoxidase)
- GSR (glutathione-disulfide reductase)
- MAPK8 (mitogen-activated protein kinase 8)
- EFS (embryonal Fyn-associated substrate)
- BMP2 (bone morphogenetic protein 2)
- EFNB1 (ephrin B1)
- PECAM1 (platelet and endothelial cell adhesion molecule 1)
- FGFR3 (fibroblast growth factor receptor 3)
- PRDX1 (peroxiredoxin 1)
- BMP6 (bone morphogenetic protein 6)
- VEGFA (vascular endothelial growth factor A)
- FBXW11 (F-box and WD repeat domain containing 11)
- IL1B (interleukin 1 beta)
- CCL5 (C-C motif chemokine ligand 5)
- ASPN (asporin)
- ACTB (actin beta)
- MRC2 (mannose receptor C-type 2)
- MMP1 (matrix metallopeptidase 1)
- CHAF1A (chromatin assembly factor 1 subunit A)
- MEMO1 (mediator of cell motility 1)
- NAT10 (N-acetyltransferase 10)
- ELN (elastin)
- TRPV1 (transient receptor potential cation channel subfamily V member 1)
- EDIL3 (EGF like and discoidin domains 3)
- IL6 (interleukin 6)
- CTSK (cathepsin K)
- CXCL12 (C-X-C motif chemokine ligand 12)
- TSPO (translocator protein)
- P2RX3 (purinergic receptor P2X 3)
- SOD1 (superoxide dismutase 1)
- NCKIPSD (NCK interacting protein with SH3 domain)
- IGF1 (insulin like growth factor 1)
- ATRNL1 (attractin like 1)
- TNF (tumor necrosis factor)
- FGFR2 (fibroblast growth factor receptor 2)
- ELANE (elastase, neutrophil expressed)
- TGFB1 (transforming growth factor beta 1)
- PTH (parathyroid hormone)
- CALCA (calcitonin related polypeptide alpha)
- FGF2 (fibroblast growth factor 2)
- TFF3 (trefoil factor 3)
- TAC1 (tachykinin precursor 1)
- FGF13 (fibroblast growth factor 13)
- CCK (cholecystokinin)
